Regulon: WRKY15 binding targets (part 1 of 3)
Species: Arabidopsis thaliana
Database: Plant Cistrome DAP-seq (O'Malley et al. 2016)
Family: WRKY
Product: WRKY DNA-binding protein 15
GEO sample: GSM1925686
Assay: DAP-seq on native, methylated leaf genomic DNA
Peaks: 22672
Target rule: peak summit from 1,000 bp upstream to 200 bp downstream of the gene start

Genes with a peak near their start (7254):
2A6, 3BETAHSD/D1, 5PTase12, 5PTase14, A/N-InvD, AAC2, AAE14, AAE15, AAE18, AAE5, AAE7, AAO3, AAP8, AAS, AAT1, ABA2, ABAP1, ABC1, ABCA5, ABCA6, ABCA7, ABCA9, ABCB11, ABCB12, ABCB16,
ABCB17, ABCB2, ABCB24, ABCB27, ABCB4, ABCB5, ABCB6, ABCC11, ABCC12, ABCC13, ABCC5, ABCC7, ABCD1, ABCE1, ABCE3, ABCG1, ABCG16, ABCG19, ABCG24, ABCG28, ABCG29, ABCG30, ABCG33, ABCG35, ABCG37,
ABCG4, ABCG40, ABCG41, ABCG42, ABCG43, ABCI1, ABCI12, ABCI19, ABI5, ABIL1, ABIL2, ABS2, ACA.l, ACA1, ACA10, ACA2, ACA7, ACBP2, ACBP4, ACBP5, ACD6, ACHT2, ACHT5, ACI1, ACLA-1,
ACLA-3, ACO1, ACO2, ACR12, ACR6, ACS, ACS5, ACT11, ACT12, ACX1, ACX5, ADF1, ADF11, ADF2, ADF4, ADF8, ADK1, ADR1, ADR1-L1, ADS2, ADSS, AE7, AER, AFH1, AFO,
AFP3, AGC1.5, AGC2-1, AGD1, AGD13, AGD4, AGD8, AGF2, AGL105, AGL15, AGL17, AGL30, AGL33, AGL44, AGL48, AGL57, AGL66, AGL81, AGL91, AGL95, AGL97, AGO4, AGO5, AGP11, AGP16,
AGP2, AGP27, AGP30, AGP4, AGP6, AHP5, AIG2L, AIR12, AK-HSDH I, AK-HSDH II, AKR4C10, AKRP, AL3, AL4, ALA2, ALA3, ALAAT2, ALB1, ALD1, ALDH2C4, ALF4, ALF5, ALG10, ALMT12, ALMT6,
ALPHA DOX2, alpha-ADR, ALPHA-VPE, AME3, AMSH1, AMSH3, AMT1;1, AMT1;3, AMT1;4, AMY1, AMY2, AMY3, AN, ANK1, ANL2, ANN5, ANNAT3, ANX1, AOC3, AOS, AOX1A, AP2, APC1, APC2, APC3,
APC8, APEM9, APG12B, APG2, APK1A, APK2B, APL1, APM1, APO2, APO3, APPR6, APR3, APRL5, APRL7, APRR6, APT1, APT3, APTX, APY1, ARA12, ARC3, ARC5, ARF1, ARF16, ARF2,
ARF3, ARF8, ARFA1E, ARFB1A, ARFB1B, ARI12, ARI15, ARI16, ARLA1C, ARO4, ARR6, ARSK1, ASA1, ASB1, ASE1, ASG3, ASG5, ASG7, ASHR2, ASL1, ASN3, AT-HF, AT-HSFB2B, AT1G01100, AT1G01115,
AT1G01350, AT1G01390, AT1G01440, AT1G01448, AT1G01471, AT1G01540, AT1G01570, AT1G01660, AT1G01670, AT1G01810, AT1G01980, AT1G01990, AT1G02020, AT1G02030, AT1G02040, AT1G02150, AT1G02160, AT1G02260, AT1G02360, AT1G02391, AT1G02405, AT1G02410, AT1G02420, AT1G02475, AT1G02490,
AT1G02590, AT1G02610, AT1G02620, AT1G02650, AT1G02670, AT1G02740, AT1G02750, AT1G02810, AT1G02890, AT1G03030, AT1G03040, AT1G03050, AT1G03106, AT1G03210, AT1G03260, AT1G03270, AT1G03290, AT1G03370, AT1G03520, AT1G03590, AT1G03610, AT1G03650, AT1G03660, AT1G03670, AT1G03730,
AT1G03740, AT1G03820, AT1G03960, AT1G04000, AT1G04030, AT1G04171, AT1G04330, AT1G04360, AT1G04390, AT1G04420, AT1G04430, AT1G04470, AT1G04480, AT1G04490, AT1G04500, AT1G04501, AT1G04540, AT1G04555, AT1G04645, AT1G04780, AT1G04790, AT1G04990, AT1G05020, AT1G05060, AT1G05085,
AT1G05140, AT1G05170, AT1G05220, AT1G05370, AT1G05380, AT1G05450, AT1G05575, AT1G05577, AT1G05660, AT1G05675, AT1G05700, AT1G05790, AT1G05840, AT1G05894, AT1G05920, AT1G05930, AT1G05950, AT1G05960, AT1G06002, AT1G06030, AT1G06070, AT1G06120, AT1G06135, AT1G06137, AT1G06149,
AT1G06260, AT1G06270, AT1G06330, AT1G06480, AT1G06540, AT1G06590, AT1G06610, AT1G06620, AT1G06640, AT1G06700, AT1G06790, AT1G06840, AT1G06890, AT1G06923, AT1G07025, AT1G07050, AT1G07080, AT1G07160, AT1G07170, AT1G07175, AT1G07200, AT1G07280, AT1G07310, AT1G07330, AT1G07440,
AT1G07470, AT1G07473, AT1G07476, AT1G07485, AT1G07520, AT1G07550, AT1G07560, AT1G07580, AT1G07700, AT1G07728, AT1G07740, AT1G07840, AT1G08005, AT1G08125, AT1G08210, AT1G08310, AT1G08340, AT1G08350, AT1G08360, AT1G08592, AT1G08670, AT1G09026, AT1G09040, AT1G09060, AT1G09110,
AT1G09160, AT1G09170, AT1G09176, AT1G09195, AT1G09220, AT1G09245, AT1G09290, AT1G09370, AT1G09390, AT1G09410, AT1G09520, AT1G09600, AT1G09625, AT1G09645, AT1G09730, AT1G09740, AT1G09870, AT1G09995, AT1G10000, AT1G10040, AT1G10050, AT1G10090, AT1G10140, AT1G10180, AT1G10220,
AT1G10340, AT1G10350, AT1G10385, AT1G10400, AT1G10417, AT1G10490, AT1G10530, AT1G10585, AT1G10590, AT1G10652, AT1G10745, AT1G10850, AT1G10900, AT1G10990, AT1G11010, AT1G11020, AT1G11030, AT1G11040, AT1G11050, AT1G11160, AT1G11170, AT1G11185, AT1G11200, AT1G11210, AT1G11240,
AT1G11300, AT1G11320, AT1G11330, AT1G11370, AT1G11440, AT1G11470, AT1G11490, AT1G11500, AT1G11540, AT1G11572, AT1G11592, AT1G11620, AT1G11730, AT1G11740, AT1G11785, AT1G11850, AT1G11920, AT1G11925, AT1G11930, AT1G12010, AT1G12030, AT1G12070, AT1G12150, AT1G12160, AT1G12211,
AT1G12250, AT1G12380, AT1G12411, AT1G12451, AT1G12500, AT1G12620, AT1G12760, AT1G12938, AT1G12990, AT1G13000, AT1G13010, AT1G13050, AT1G13130, AT1G13310, AT1G13380, AT1G13470, AT1G13480, AT1G13485, AT1G13510, AT1G13530, AT1G13540, AT1G13550, AT1G13570, AT1G13605, AT1G13609,
AT1G13680, AT1G13750, AT1G13780, AT1G14010, AT1G14020, AT1G14170, AT1G14180, AT1G14200, AT1G14205, AT1G14225, AT1G14230, AT1G14260, AT1G14390, AT1G14450, AT1G14455, AT1G14518, AT1G14549, AT1G14550, AT1G14600, AT1G14640, AT1G14650, AT1G14686, AT1G14688, AT1G14710, AT1G14820,
AT1G14960, AT1G14970, AT1G15030, AT1G15045, AT1G15090, AT1G15125, AT1G15175, AT1G15180, AT1G15350, AT1G15370, AT1G15400, AT1G15410, AT1G15420, AT1G15430, AT1G15450, AT1G15490, AT1G15530, AT1G15540, AT1G15610, AT1G15620, AT1G15630, AT1G15640, AT1G15670, AT1G15710, AT1G15757,
AT1G15760, AT1G15790, AT1G15800, AT1G15810, AT1G15840, AT1G15870, AT1G15885, AT1G15890, AT1G16100, AT1G16225, AT1G16230, AT1G16260, AT1G16270, AT1G16360, AT1G16450, AT1G16570, AT1G16635, AT1G16640, AT1G16670, AT1G16930, AT1G17010, AT1G17147, AT1G17150, AT1G17160, AT1G17230,
AT1G17330, AT1G17450, AT1G17500, AT1G17600, AT1G17610, AT1G17640, AT1G17830, AT1G17850, AT1G17860, AT1G17910, AT1G17960, AT1G18290, AT1G18335, AT1G18382, AT1G18390, AT1G18420, AT1G18485, AT1G18720, AT1G18735, AT1G18850, AT1G18900, AT1G18940, AT1G18980, AT1G19020, AT1G19025,
AT1G19210, AT1G19240, AT1G19310, AT1G19380, AT1G19390, AT1G19410, AT1G19430, AT1G19470, AT1G19485, AT1G19715, AT1G19750, AT1G19860, AT1G19880, AT1G20030, AT1G20040, AT1G20170, AT1G20180, AT1G20300, AT1G20310, AT1G20380, AT1G20410, AT1G20515, AT1G20590, AT1G20600, AT1G20640,
AT1G20770, AT1G20967, AT1G21000, AT1G21150, AT1G21200, AT1G21280, AT1G21281, AT1G21320, AT1G21326, AT1G21370, AT1G21380, AT1G21395, AT1G21520, AT1G21540, AT1G21550, AT1G21560, AT1G21590, AT1G21670, AT1G21730, AT1G21770, AT1G21928, AT1G22040, AT1G22080, AT1G22180, AT1G22200,
AT1G22330, AT1G22403, AT1G22520, AT1G22540, AT1G22550, AT1G22570, AT1G22651, AT1G22660, AT1G22810, AT1G22830, AT1G23000, AT1G23030, AT1G23100, AT1G23110, AT1G23120, AT1G23160, AT1G23170, AT1G23200, AT1G23201, AT1G23205, AT1G23330, AT1G23350, AT1G23440, AT1G23510, AT1G23520,
AT1G23530, AT1G23560, AT1G23590, AT1G23610, AT1G23670, AT1G23710, AT1G23720, AT1G23790, AT1G23830, AT1G23840, AT1G23850, AT1G24062, AT1G24090, AT1G24148, AT1G24200, AT1G24210, AT1G24230, AT1G24240, AT1G24320, AT1G24330, AT1G24405, AT1G24420, AT1G24430, AT1G24440, AT1G24485,
AT1G24620, AT1G25360, AT1G25390, AT1G25460, AT1G25500, AT1G25570, AT1G26100, AT1G26130, AT1G26170, AT1G26200, AT1G26235, AT1G26250, AT1G26270, AT1G26380, AT1G26390, AT1G26410, AT1G26420, AT1G26430, AT1G26470, AT1G26510, AT1G26515, AT1G26640, AT1G26650, AT1G26690, AT1G26771,
AT1G26773, AT1G26930, AT1G27008, AT1G27020, AT1G27060, AT1G27090, AT1G27150, AT1G27170, AT1G27180, AT1G27210, AT1G27290, AT1G27330, AT1G27350, AT1G27410, AT1G27470, AT1G27480, AT1G27690, AT1G27695, AT1G27890, AT1G27900, AT1G27921, AT1G28140, AT1G28190, AT1G28250, AT1G28280,
AT1G28375, AT1G28390, AT1G28500, AT1G28510, AT1G28685, AT1G28690, AT1G28710, AT1G28720, AT1G28730, AT1G28740, AT1G28750, AT1G28760, AT1G28790, AT1G28800, AT1G28810, AT1G28815, AT1G28830, AT1G28840, AT1G28850, AT1G28860, AT1G28870, AT1G28880, AT1G28890, AT1G28900, AT1G28910,
AT1G28920, AT1G28930, AT1G28940, AT1G28950, AT1G28970, AT1G28980, AT1G28990, AT1G29020, AT1G29025, AT1G29041, AT1G29160, AT1G29179, AT1G29180, AT1G29290, AT1G29357, AT1G29530, AT1G29540, AT1G29560, AT1G29600, AT1G29670, AT1G29730, AT1G29740, AT1G30020, AT1G30050, AT1G30060,
AT1G30080, AT1G30160, AT1G30540, AT1G30550, AT1G30630, AT1G30660, AT1G30680, AT1G30700, AT1G30720, AT1G30730, AT1G30750, AT1G30755, AT1G30757, AT1G30780, AT1G30860, AT1G30910, AT1G30920, AT1G30925, AT1G30930, AT1G30990, AT1G31080, AT1G31090, AT1G31163, AT1G31175, AT1G31220,
AT1G31270, AT1G31390, AT1G31790, AT1G31840, AT1G32020, AT1G32172, AT1G32375, AT1G32470, AT1G32570, AT1G32700, AT1G32720, AT1G32763, AT1G32810, AT1G32928, AT1G32950, AT1G33102, AT1G33230, AT1G33250, AT1G33340, AT1G33420, AT1G33430, AT1G33475, AT1G33590, AT1G33600, AT1G33610,
AT1G33612, AT1G33710, AT1G33760, AT1G33830, AT1G33840, AT1G33870, AT1G33880, AT1G33900, AT1G33910, AT1G33930, AT1G33970, AT1G34050, AT1G34150, AT1G34320, AT1G34360, AT1G34420, AT1G34470, AT1G34520, AT1G34570, AT1G34750, AT1G35210, AT1G35250, AT1G35330, AT1G35340, AT1G35365,
AT1G35430, AT1G35461, AT1G35537, AT1G35625, AT1G36030, AT1G36060, AT1G36350, AT1G36622, AT1G36640, AT1G36970, AT1G36980, AT1G42470, AT1G42980, AT1G43624, AT1G43680, AT1G43770, AT1G43860, AT1G44020, AT1G44120, AT1G44160, AT1G44740, AT1G44780, AT1G44940, AT1G45015, AT1G45207,
AT1G45229, AT1G45231, AT1G45236, AT1G45238, AT1G45240, AT1G45242, AT1G45244, AT1G45246, AT1G47280, AT1G47370, AT1G47395, AT1G47400, AT1G47497, AT1G47810, AT1G47885, AT1G48070, AT1G48080, AT1G48200, AT1G48220, AT1G48280, AT1G48330, AT1G48400, AT1G48490, AT1G48510, AT1G48640,
AT1G48950, AT1G48970, AT1G48990, AT1G49000, AT1G49020, AT1G49030, AT1G49032, AT1G49290, AT1G49390, AT1G49450, AT1G49750, AT1G49800, AT1G49870, AT1G49900, AT1G49938, AT1G50020, AT1G50180, AT1G50380, AT1G50440, AT1G50580, AT1G50730, AT1G50732, AT1G50740, AT1G50750, AT1G50830,
AT1G50910, AT1G50920, AT1G50980, AT1G51240, AT1G51270, AT1G51320, AT1G51370, AT1G51480, AT1G51538, AT1G51620, AT1G51645, AT1G51790, AT1G51805, AT1G51820, AT1G51823, AT1G51840, AT1G51850, AT1G51860, AT1G51870, AT1G51890, AT1G52191, AT1G52200, AT1G52315, AT1G52325, AT1G52380,
AT1G52440, AT1G52460, AT1G52530, AT1G52710, AT1G52720, AT1G52730, AT1G52780, AT1G52860, AT1G52870, AT1G52900, AT1G53040, AT1G53120, AT1G53163, AT1G53180, AT1G53200, AT1G53325, AT1G53330, AT1G53350, AT1G53360, AT1G53366, AT1G53370, AT1G53550, AT1G53610, AT1G53620, AT1G53625,
AT1G53633, AT1G53635, AT1G53645, AT1G53660, AT1G53690, AT1G53710, AT1G53815, AT1G53820, AT1G53935, AT1G54200, AT1G54240, AT1G54355, AT1G54410, AT1G54420, AT1G54450, AT1G54460, AT1G54700, AT1G54880, AT1G54890, AT1G55045, AT1G55152, AT1G55270, AT1G55365, AT1G55430, AT1G55440,
AT1G55450, AT1G55460, AT1G55535, AT1G55550, AT1G55690, AT1G55700, AT1G55750, AT1G55830, AT1G55928, AT1G55980, AT1G56060, AT1G56085, AT1G56120, AT1G56130, AT1G56140, AT1G56145, AT1G56180, AT1G56270, AT1G56380, AT1G56415, AT1G56460, AT1G56540, AT1G56660, AT1G57700, AT1G57720,
AT1G57790, AT1G57906, AT1G58025, AT1G58050, AT1G58055, AT1G58060, AT1G58070, AT1G58225, AT1G58400, AT1G58410, AT1G58420, AT1G58602, AT1G59570, AT1G59740, AT1G59835, AT1G59865, AT1G59910, AT1G59950, AT1G59960, AT1G59970, AT1G60010, AT1G60320, AT1G60340, AT1G60380, AT1G60420,
AT1G60670, AT1G60730, AT1G60740, AT1G60783, AT1G60830, AT1G60900, AT1G60970, AT1G61050, AT1G61100, AT1G61105, AT1G61150, AT1G61270, AT1G61353, AT1G61370, AT1G61390, AT1G61400, AT1G61420, AT1G61440, AT1G61450, AT1G61460, AT1G61470, AT1G61475, AT1G61480, AT1G61490, AT1G61550,
AT1G61575, AT1G61610, AT1G61710, AT1G61750, AT1G61890, AT1G61910, AT1G62010, AT1G62050, AT1G62110, AT1G62181, AT1G62250, AT1G62270, AT1G62301, AT1G62320, AT1G62840, AT1G63070, AT1G63080, AT1G63230, AT1G63290, AT1G63350, AT1G63420, AT1G63480, AT1G63522, AT1G63530, AT1G63560,
AT1G63570, AT1G63580, AT1G63660, AT1G63720, AT1G63730, AT1G63740, AT1G63750, AT1G63820, AT1G63830, AT1G63850, AT1G63860, AT1G63950, AT1G64295, AT1G64330, AT1G64380, AT1G64385, AT1G64500, AT1G64583, AT1G64680, AT1G64800, AT1G64830, AT1G64840, AT1G64850, AT1G64870, AT1G64890,
AT1G64910, AT1G65000, AT1G65010, AT1G65270, AT1G65481, AT1G65483, AT1G65486, AT1G65500, AT1G65510, AT1G65541, AT1G65550, AT1G65690, AT1G65720, AT1G65845, AT1G65850, AT1G65870, AT1G65900, AT1G65907, AT1G66080, AT1G66090, AT1G66250, AT1G66360, AT1G66440, AT1G66450, AT1G66780,
AT1G66830, AT1G66855, AT1G66900, AT1G66910, AT1G66920, AT1G67050, AT1G67120, AT1G67148, AT1G67270, AT1G67310, AT1G67325, AT1G67328, AT1G67330, AT1G67340, AT1G67410, AT1G67430, AT1G67460, AT1G67470, AT1G67520, AT1G67530, AT1G67540, AT1G67620, AT1G67635, AT1G67640, AT1G67670,
AT1G67680, AT1G67690, AT1G67820, AT1G67850, AT1G67875, AT1G67910, AT1G67920, AT1G67930, AT1G68070, AT1G68080, AT1G68110, AT1G68140, AT1G68180, AT1G68330, AT1G68400, AT1G68440, AT1G68470, AT1G68526, AT1G68630, AT1G68680, AT1G68730, AT1G68845, AT1G68872, AT1G68920, AT1G68935,
AT1G68940, AT1G68945, AT1G69000, AT1G69030, AT1G69050, AT1G69060, AT1G69150, AT1G69160, AT1G69250, AT1G69350, AT1G69450, AT1G69510, AT1G69520, AT1G69523, AT1G69550, AT1G69570, AT1G69610, AT1G69660, AT1G69730, AT1G69760, AT1G69790, AT1G69818, AT1G69900, AT1G69910, AT1G69980,
AT1G70100, AT1G70130, AT1G70185, AT1G70200, AT1G70209, AT1G70250, AT1G70420, AT1G70550, AT1G70590, AT1G70630, AT1G70650, AT1G70740, AT1G70810, AT1G70944, AT1G70949, AT1G70950, AT1G70970, AT1G70990, AT1G71015, AT1G71070, AT1G71080, AT1G71170, AT1G71200, AT1G71280, AT1G71350,
AT1G71520, AT1G71530, AT1G71691, AT1G71730, AT1G71740, AT1G71866, AT1G71910, AT1G72020, AT1G72060, AT1G72100, AT1G72110, AT1G72120, AT1G72125, AT1G72141, AT1G72200, AT1G72220, AT1G72290, AT1G72580, AT1G72590, AT1G72640, AT1G72855, AT1G72860, AT1G72870, AT1G72880, AT1G72900,
AT1G72910, AT1G72950, AT1G73020, AT1G73160, AT1G73180, AT1G73325, AT1G73340, AT1G73610, AT1G73655, AT1G73740, AT1G73810, AT1G73875, AT1G73970, AT1G74010, AT1G74140, AT1G74150, AT1G74220, AT1G74270, AT1G74280, AT1G74290, AT1G74300, AT1G74360, AT1G74370, AT1G74440, AT1G74448,
AT1G74490, AT1G74610, AT1G74640, AT1G74680, AT1G74750, AT1G74770, AT1G74780, AT1G74790, AT1G74820, AT1G74840, AT1G74870, AT1G74990, AT1G75140, AT1G75150, AT1G75160, AT1G75163, AT1G75170, AT1G75200, AT1G75210, AT1G75230, AT1G75295, AT1G75300, AT1G75460, AT1G75510, AT1G75620,
AT1G75710, AT1G75900, AT1G75920, AT1G76065, AT1G76070, AT1G76120, AT1G76140, AT1G76220, AT1G76330, AT1G76350, AT1G76370, AT1G76380, AT1G76440, AT1G76450, AT1G76580, AT1G76600, AT1G76610, AT1G76640, AT1G76660, AT1G76780, AT1G76970, AT1G77010, AT1G77122, AT1G77200, AT1G77290,
AT1G77330, AT1G77370, AT1G77420, AT1G77525, AT1G77530, AT1G77620, AT1G77650, AT1G77655, AT1G77765, AT1G77770, AT1G77810, AT1G77815, AT1G77890, AT1G78180, AT1G78190, AT1G78460, AT1G78480, AT1G78500, AT1G78530, AT1G78550, AT1G78560, AT1G78780, AT1G78830, AT1G78860, AT1G78915,
AT1G79030, AT1G79130, AT1G79150, AT1G79160, AT1G79170, AT1G79570, AT1G79600, AT1G79980, AT1G79990, AT1G80000, AT1G80130, AT1G80230, AT1G80290, AT1G80450, AT1G80500, AT1G80510, AT1G80520, AT1G80530, AT1G80620, AT1G80720, AT1G80745, AT1G80910, AT2G01023, AT2G01060, AT2G01070,
AT2G01300, AT2G01400, AT2G01410, AT2G01480, AT2G01560, AT2G01600, AT2G01740, AT2G01790, AT2G02060, AT2G02061, AT2G02400, AT2G02410, AT2G02515, AT2G02520, AT2G02570, AT2G02610, AT2G02620, AT2G02680, AT2G02730, AT2G02960, AT2G03010, AT2G03110, AT2G03130, AT2G03250, AT2G03330,
AT2G03360, AT2G03690, AT2G03810, AT2G03821, AT2G03955, AT2G04046, AT2G04070, AT2G04090, AT2G04115, AT2G04170, AT2G04300, AT2G04378, AT2G04390, AT2G04495, AT2G04500, AT2G04570, AT2G04650, AT2G04680, AT2G04740, AT2G04860, AT2G04925, AT2G05140, AT2G05160, AT2G05320, AT2G05330,
AT2G05752, AT2G05755, AT2G05910, AT2G06025, AT2G07180, AT2G07190, AT2G07240, AT2G07362, AT2G07760, AT2G08986, AT2G09795, AT2G10260, AT2G10537, AT2G11462, AT2G12170, AT2G12461, AT2G12900, AT2G13295, AT2G13350, AT2G13550, AT2G13623, AT2G13665, AT2G13900, AT2G14080, AT2G14160,
AT2G14255, AT2G14290, AT2G14510, AT2G14635, AT2G14690, AT2G14692, AT2G14830, AT2G14878, AT2G14900, AT2G15170, AT2G15300, AT2G15327, AT2G15345, AT2G15555, AT2G15640, AT2G15670, AT2G15690, AT2G15730, AT2G15740, AT2G15780, AT2G15830, AT2G16220, AT2G16250, AT2G16270, AT2G16340,
AT2G16530, AT2G16592, AT2G16594, AT2G16595, AT2G16870, AT2G16900, AT2G17033, AT2G17036, AT2G17043, AT2G17110, AT2G17140, AT2G17150, AT2G17160, AT2G17525, AT2G17600, AT2G17680, AT2G17723, AT2G17740, AT2G17760, AT2G17990, AT2G18010, AT2G18140, AT2G18162, AT2G18200, AT2G18310,
AT2G18320, AT2G18420, AT2G18670, AT2G18690, AT2G18735, AT2G18770, AT2G18910, AT2G18917, AT2G18940, AT2G18970, AT2G18980, AT2G19010, AT2G19050, AT2G19060, AT2G19130, AT2G19146, AT2G19210, AT2G19220, AT2G19460, AT2G19700, AT2G19710, AT2G19740, AT2G19980, AT2G20110, AT2G20142,
AT2G20150, AT2G20320, AT2G20350, AT2G20453, AT2G20463, AT2G20562, AT2G20720, AT2G20760, AT2G20780, AT2G20784, AT2G20805, AT2G20830, AT2G20835, AT2G20921, AT2G20930, AT2G20950, AT2G21010, AT2G21030, AT2G21040, AT2G21195, AT2G21200, AT2G21210, AT2G21230, AT2G21420, AT2G21480,
AT2G21520, AT2G21550, AT2G21630, AT2G21780, AT2G21840, AT2G21850, AT2G22030, AT2G22060, AT2G22160, AT2G22230, AT2G22241, AT2G22280, AT2G22370, AT2G22426, AT2G22580, AT2G22650, AT2G22795, AT2G22880, AT2G22942, AT2G23120, AT2G23171, AT2G23200, AT2G23230, AT2G23270, AT2G23300,
AT2G23321, AT2G23370, AT2G23450, AT2G23520, AT2G23530, AT2G23690, AT2G23700, AT2G23820, AT2G23890, AT2G23910, AT2G23945, AT2G23960, AT2G23985, AT2G24130, AT2G24170, AT2G24300, AT2G24400, AT2G24600, AT2G24620, AT2G24670, AT2G24693, AT2G24735, AT2G25010, AT2G25185, AT2G25220,
AT2G25250, AT2G25260, AT2G25310, AT2G25355, AT2G25410, AT2G25482, AT2G25520, AT2G25590, AT2G25610, AT2G25735, AT2G25737, AT2G25870, AT2G25950, AT2G25980, AT2G25990, AT2G26160, AT2G26190, AT2G26240, AT2G26360, AT2G26370, AT2G26380, AT2G26450, AT2G26470, AT2G26970, AT2G27080,
AT2G27090, AT2G27310, AT2G27315, AT2G27385, AT2G27389, AT2G27390, AT2G27420, AT2G27520, AT2G27560, AT2G27570, AT2G27590, AT2G27660, AT2G27720, AT2G28120, AT2G28200, AT2G28270, AT2G28310, AT2G28410, AT2G28450, AT2G28460, AT2G28507, AT2G28570, AT2G28590, AT2G28620, AT2G28755,
AT2G28770, AT2G28940, AT2G28960, AT2G28970, AT2G28990, AT2G29040, AT2G29065, AT2G29150, AT2G29210, AT2G29220, AT2G29250, AT2G29263, AT2G29290, AT2G29310, AT2G29340, AT2G29520, AT2G29600, AT2G29679, AT2G29790, AT2G29910, AT2G29920, AT2G29995, AT2G30000, AT2G30020, AT2G30032,
AT2G30060, AT2G30090, AT2G30180, AT2G30220, AT2G30270, AT2G30300, AT2G30310, AT2G30530, AT2G30560, AT2G30620, AT2G30650, AT2G30660, AT2G30700, AT2G30710, AT2G30730, AT2G30740, AT2G30766, AT2G30780, AT2G30840, AT2G30850, AT2G30890, AT2G30933, AT2G30940, AT2G30984, AT2G30985,
AT2G31018, AT2G31090, AT2G31130, AT2G31335, AT2G31345, AT2G31410, AT2G31420, AT2G31425, AT2G31710, AT2G31730, AT2G31800, AT2G31810, AT2G31820, AT2G31862, AT2G31990, AT2G32020, AT2G32030, AT2G32090, AT2G32110, AT2G32170, AT2G32220, AT2G32240, AT2G32295, AT2G32340, AT2G32350,
AT2G32415, AT2G32450, AT2G32470, AT2G32520, AT2G32580, AT2G32600, AT2G32710, AT2G32785, AT2G32840, AT2G32905, AT2G32910, AT2G33090, AT2G33140, AT2G33170, AT2G33350, AT2G33390, AT2G33585, AT2G33630, AT2G33640, AT2G33710, AT2G33780, AT2G33793, AT2G33815, AT2G33847, AT2G33850,
AT2G33890, AT2G33900, AT2G33910, AT2G33930, AT2G33940, AT2G33950, AT2G33960, AT2G33970, AT2G34000, AT2G34160, AT2G34170, AT2G34185, AT2G34210, AT2G34315, AT2G34320, AT2G34330, AT2G34350, AT2G34355, AT2G34400, AT2G34510, AT2G34580, AT2G34620, AT2G34810, AT2G34930, AT2G34950,
AT2G35208, AT2G35250, AT2G35260, AT2G35380, AT2G35390, AT2G35410, AT2G35540, AT2G35615, AT2G35640, AT2G35658, AT2G35680, AT2G35730, AT2G35790, AT2G35810, AT2G35820, AT2G35830, AT2G35850, AT2G35880, AT2G35900, AT2G35910, AT2G36026, AT2G36180, AT2G36210, AT2G36255, AT2G36260,
AT2G36330, AT2G36340, AT2G36410, AT2G36440, AT2G36470, AT2G36520, AT2G36571, AT2G36580, AT2G36600, AT2G36632, AT2G36690, AT2G36695, AT2G36700, AT2G36885, AT2G37140, AT2G37190, AT2G37240, AT2G37310, AT2G37320, AT2G37440, AT2G37585, AT2G37670, AT2G37680, AT2G37750, AT2G37780,
AT2G37810, AT2G37820, AT2G37900, AT2G37975, AT2G38070, AT2G38152, AT2G38250, AT2G38255, AT2G38304, AT2G38550, AT2G38570, AT2G38630, AT2G38646, AT2G38680, AT2G38823, AT2G38840, AT2G38870, AT2G38900, AT2G39040, AT2G39160, AT2G39170, AT2G39210, AT2G39390, AT2G39400, AT2G39410,
AT2G39415, AT2G39420, AT2G39430, AT2G39500, AT2G39518, AT2G39520, AT2G39530, AT2G39540, AT2G39580, AT2G39630, AT2G39640, AT2G39690, AT2G39710, AT2G39851, AT2G39920, AT2G39960, AT2G39980, AT2G40004, AT2G40008, AT2G40010, AT2G40020, AT2G40113, AT2G40205, AT2G40260, AT2G40270,
AT2G40400, AT2G40480, AT2G40600, AT2G40920, AT2G40990, AT2G40995, AT2G41020, AT2G41120, AT2G41130, AT2G41150, AT2G41160, AT2G41170, AT2G41178, AT2G41250, AT2G41451, AT2G41550, AT2G41600, AT2G41640, AT2G41710, AT2G41730, AT2G41750, AT2G41770, AT2G41780, AT2G41810, AT2G41830,
AT2G41835, AT2G41905, AT2G41945, AT2G41950, AT2G41980, AT2G41990, AT2G42020, AT2G42060, AT2G42110, AT2G42170, AT2G42270, AT2G42310, AT2G42350, AT2G42360, AT2G42370, AT2G42390, AT2G42520, AT2G42690, AT2G42700, AT2G42730, AT2G42750, AT2G42770, AT2G42780, AT2G42900, AT2G42940,
AT2G42950, AT2G42980, AT2G43090, AT2G43140, AT2G43150, AT2G43310, AT2G43371, AT2G43375, AT2G43386, AT2G43390, AT2G43580, AT2G43590, AT2G43600, AT2G43610, AT2G43620, AT2G43630, AT2G43690, AT2G43720, AT2G43740, AT2G43745, AT2G43760, AT2G43780, AT2G43890, AT2G44010, AT2G44040,
AT2G44090, AT2G44198, AT2G44200, AT2G44210, AT2G44220, AT2G44230, AT2G44290, AT2G44360, AT2G44370, AT2G44380, AT2G44390, AT2G44400, AT2G44430, AT2G44578, AT2G44580, AT2G44600, AT2G44640, AT2G44660, AT2G44710, AT2G44760, AT2G44770, AT2G44920, AT2G45023, AT2G45120, AT2G45126,
AT2G45290, AT2G45320, AT2G45360, AT2G45406, AT2G45434, AT2G45500, AT2G45540, AT2G45590, AT2G45600, AT2G45620, AT2G45670, AT2G45695, AT2G45730, AT2G45850, AT2G45920, AT2G46000, AT2G46150, AT2G46160, AT2G46170, AT2G46200, AT2G46375, AT2G46380, AT2G46493, AT2G46494, AT2G46535,
AT2G46620, AT2G46662, AT2G46690, AT2G46735, AT2G46850, AT2G46910, AT2G46915, AT2G47010, AT2G47115, AT2G47150, AT2G47200, AT2G47210, AT2G47250, AT2G47380, AT2G47485, AT2G47550, AT2G47560, AT2G47630, AT2G47640, AT2G47660, AT2G47680, AT2G47690, AT2G47820, AT2G47870, AT2G47890,
AT2G47950, AT2G48000, AT2G48130, AT3G01085, AT3G01190, AT3G01202, AT3G01230, AT3G01270, AT3G01323, AT3G01325, AT3G01327, AT3G01329, AT3G01331, AT3G01400, AT3G01472, AT3G01513, AT3G01570, AT3G01572, AT3G01720, AT3G01730, AT3G01740, AT3G01760, AT3G01820, AT3G01830, AT3G01850,
AT3G01860, AT3G01870, AT3G01880, AT3G01920, AT3G01961, AT3G01980, AT3G02010, AT3G02070, AT3G02080, AT3G02100, AT3G02242, AT3G02250, AT3G02270, AT3G02280, AT3G02315, AT3G02320, AT3G02420, AT3G02430, AT3G02480, AT3G02500, AT3G02590, AT3G02650, AT3G02700, AT3G02710, AT3G02790,
AT3G02840, AT3G02880, AT3G02890, AT3G02910, AT3G02960, AT3G03000, AT3G03150, AT3G03160, AT3G03272, AT3G03280, AT3G03320, AT3G03500, AT3G03560, AT3G03570, AT3G03610, AT3G03670, AT3G03680, AT3G03700, AT3G03826, AT3G03845, AT3G03920, AT3G04010, AT3G04020, AT3G04180, AT3G04184,
AT3G04220, AT3G04250, AT3G04300, AT3G04310, AT3G04320, AT3G04330, AT3G04350, AT3G04360, AT3G04525, AT3G04540, AT3G04545, AT3G04590, AT3G04600, AT3G04640, AT3G04650, AT3G04700, AT3G04721, AT3G04732, AT3G04760, AT3G04830, AT3G04854, AT3G04890, AT3G04960, AT3G04970, AT3G04990,
AT3G05150, AT3G05155, AT3G05160, AT3G05165, AT3G05270, AT3G05327, AT3G05350, AT3G05390, AT3G05450, AT3G05460, AT3G05550, AT3G05560, AT3G05640, AT3G05685, AT3G05700, AT3G05725, AT3G05727, AT3G05730, AT3G06125, AT3G06142, AT3G06170, AT3G06210, AT3G06220, AT3G06480, AT3G06530
